Phenotype: abnormal adipose tissue distribution
Species: Mus musculus
Database: Mouse Genome Informatics, Mammalian Phenotype annotations of single-gene genotypes
Description: alterations in the normal placement of body fat
Identifier: MP:0000013
Parent terms: is a abnormal adipose tissue morphology

Genes whose perturbation gives this phenotype (15):
- Atm (ataxia telangiectasia mutated): Atm<tm1Pmc>/Atm<tm1Pmc> PMID:25683718
- Ces2a (carboxylesterase 2A): Ces2a<tm1(KOMP)Vlcg>/Ces2a<tm1(KOMP)Vlcg> PMID:37059417
- Col1a1 (collagen, type I, alpha 1): Col1a1<Aga2>/Col1a1<+> PMID:18248096
- Flt4 (FMS-like tyrosine kinase 4): Flt4<Chy>/Flt4<+> PMID:11592985
- Fstl3 (follistatin-like 3): Fstl3<tm1Alsc>/Fstl3<tm1Alsc> PMID:17229845
- Leprot (leptin receptor overlapping transcript): Leprot<tm1.2Damj>/Leprot<tm1.2Damj> PMID:38716728
- Neil1 (nei endonuclease VIII-like 1 (E. coli)): Neil1<tm1Rsld>/Neil1<tm1Rsld> PMID:16446448
- Npr3 (natriuretic peptide receptor 3): Npr3<lgj>/Npr3<lgj> PMID:10468599; Npr3<lgj-2J>/Npr3<lgj-2J> PMID:10468599; Npr3<stri>/Npr3<stri> PMID:10468599
- Pparg (peroxisome proliferator activated receptor gamma): Pparg<tm1Mae>/Pparg<+> PMID:15254591; Pparg<tm1Avp>/Pparg<+> PMID:17003330; Pparg<tm2Avp>/Pparg<tm2Avp> PMID:15919792
- Pyy (peptide YY): Pyy<tm1.1Batt>/Pyy<tm1.1Batt> PMID:16950139
- Scg5 (secretogranin V): Scg5<tm1Led>/Scg5<tm1Led> PMID:10089884
- Slc32a1 (solute carrier family 32 (GABA vesicular transporter), member 1): Slc32a1<tm1.1Bgc>/Slc32a1<tm1.1Bgc> PMID:20333300
- Smtn (smoothelin): Smtn<tm1Gve>/Smtn<tm1Gve> PMID:16285958
- Terc (telomerase RNA component): Terc<tm1Rdp>/Terc<tm1Rdp> PMID:24626990
- Tgfa (transforming growth factor alpha): Tgfa<tm1Unc>/Tgfa<tm1Unc> PMID:8477445
